GO0005242 inward rectifier potassium channel activity
Homo sapiens, miEAA, miRWalk GO mature

microRNAs (15):
- hsa-miR-1-3p
- hsa-miR-124-3p
- hsa-miR-128-3p
- hsa-miR-133a-3p
- hsa-miR-133b
- hsa-miR-148b-3p
- hsa-miR-212-3p
- hsa-miR-24-3p
- hsa-miR-335-5p
- hsa-miR-33a-5p
- hsa-miR-340-5p
- hsa-miR-484
- hsa-miR-7-5p
- hsa-miR-9-5p
- hsa-miR-98-5p
